# glycogen phosphorylase activity

Organism: Danio rerio
Source: Gene Ontology annotations
Aspect: molecular function
Evidence codes: IBA biological aspect of ancestor; IEA electronic annotation

Catalysis of the reaction: glycogen + phosphate = maltodextrin + alpha-D-glucose 1-phosphate.

Genes annotated directly (3):
- pygb (phosphorylase, glycogen; brain): enables, IEA; IBA
- pygl (phosphorylase, glycogen, liver): enables, IEA
- pygmb (phosphorylase, glycogen, muscle b): enables, IEA; IBA

Identifier: GO:0008184
Parent terms: is a 1,4-alpha-oligoglucan phosphorylase activity
